Set: endometrial carcinoma
Species: Homo sapiens
Database: Harmonizome dataset GWASdb SNP-Disease Associations
Description: A endometrial cancer that is located_in the tissue lining the uterus. (Human Disease Ontology, DOID_2871)
Link: http://jjwanglab.org/gwasdb/gwasdb2/gwasdb2/go_trait/DOID:2871
Set type: disease
Association: gene-disease associations by manual GWAS curation
Measurement: genetic association by data aggregation from genome-wide association and other genetic association studies

Genes (65):
APBA2 USP10 KAT2B LINC00189 DCC ABCC1 FARP1 CACNA1C OGFRL1 FRMD8 PCSK6 IQSEC3 ITPR2 MAN1B1 SHROOM3 LOC146513 ZMYND15 TTYH1 LOC100507195 BTNL2 ALKBH6 DOCK1 CLIP3 SRGAP1 SCARB1
PTPRO PAQR5 GPA33 ADARB2 AIFM2 SP100 GTSF1 RNF168 FAM13A DPH6 MRPL23 FOXP1 ARHGEF10 PPA2 DLG2 PRKN GNAI1 NUDT3 PITPNM3 DOCK5 CDH23 DGKI TMEM222 CEP128 DAB1
PKHD1 GABRB1 AADACL3 ARID1A INSC LOXHD1 MARCHF1 MTHFR SLIT3 MROH2A RAI1 MTUS1 ADGRB3 SASH1 ONECUT2
